Curated gene-disease associations, Comparative Toxicogenomics Database
Organism: Homo sapiens

Mental Retardation, Autosomal Recessive 12: ST3GAL3 (OMIM 611090)
Mental Retardation, Autosomal Recessive 13: TRAPPC9 (OMIM 613192)
Mental Retardation, Autosomal Recessive 2: CRBN (OMIM 607417)
Mental Retardation, Autosomal Recessive 3: CC2D1A (OMIM 608443)
Mental Retardation, Autosomal Recessive 5: NSUN2 (OMIM 611091)
Mental Retardation, Autosomal Recessive 6: GRIK2 (OMIM 611092)
Mental Retardation, Autosomal Recessive 7: TUSC3 (OMIM 611093)
Mental Retardation, Fra12a Type: DIP2B (OMIM 136630)
Mental Retardation, X-Linked 1: IQSEC2 (PMID 26793055)
Mental Retardation, X-Linked 19: RPS6KA3 (OMIM 300844)
Mental Retardation, X-Linked 3: HCFC1 (OMIM 309541)
Mental Retardation, X-Linked 30: PAK3 (OMIM 300558)
Mental Retardation, X-Linked 50: SYN1 (OMIM 300115)
Mental Retardation, X-Linked 58: TSPAN7 (OMIM 300210)
Mental Retardation, X-Linked 63: ACSL4 (OMIM 300387)
Mental Retardation, X-Linked 72: RAB39B (OMIM 300271)
Mental Retardation, X-Linked 78: IQSEC2 (PMID 26793055)
Mental Retardation, X-Linked 9: FTSJ1 (OMIM 309549)
Mental Retardation, X-Linked 93: BRWD3 (OMIM 300659)
Mental Retardation, X-Linked 94: GRIA3 (OMIM 300699)
Mental Retardation, X-Linked, Syndromic 10: HSD17B10 (PMID 25526675)
Mental Retardation, X-Linked, Syndromic 14: UPF3B (OMIM 300676)
Mental Retardation, X-Linked, Syndromic, Christianson Type: SLC9A6 (OMIM 300243)
Mental Retardation, X-Linked, Syndromic, Jarid1c-Related: KDM5C (OMIM 300534)
Mental Retardation, X-Linked, Syndromic, Turner Type: HUWE1 (OMIM 309590)
Mental Retardation, X-Linked, With Or Without Seizures, Arx-Related: ARX (OMIM 300419)
Mental Retardation, X-Linked, With Panhypopituitarism: SOX3 (OMIM 300123)
Mental Retardation, X-Linked, with Epilepsy: ATP6AP2 (OMIM 300423)
Mental retardation, X-linked, syndromic 5: AP1S2 (PMID 17186471, 17617514, 23756445)
Mental retardation, X-linked, with cerebellar hypoplasia and distinctive facial appearance: OPHN1 (OMIM 300486)
Mental retardation-hypotonic facies syndrome, x-linked, 1: ATRX (OMIM 309580)
Mercury Poisoning: APOE (PMID 16891999)
Mercury Poisoning, Nervous System: JUN (PMID 15515958); S100B (PMID 30076900)
Meretoja syndrome: GSN (OMIM 105120)
Mesangial sclerosis, diffuse: LAMB2 (PMID 15367484)
Mesenteric Ischemia: F2 (PMID 24282370); F5 (PMID 24282370)
Mesenteric Vascular Occlusion: JAK2 (PMID 20434300); SERPIND1 (PMID 1831893)
Metacarpal 4 5 Fusion: FGF16 (OMIM 309630)
Metachondromatosis: PTPN11 (OMIM 156250)
Metachromatic Leukodystrophy due to Saposin B Deficiency: PSAP (OMIM 249900)
